GO term: aminoacylase activity
Species: Xenopus laevis
Database: Gene Ontology annotations
Description: Catalysis of the reaction: an N-acyl-L-amino acid + H2O = a carboxylate + an L-amino acid.
Identifier: GO:0004046
Parent terms: is a hydrolase activity, acting on carbon-nitrogen (but not peptide) bonds, in linear amides
Aspect: molecular function
Evidence codes: IEA electronic annotation

Genes annotated directly (3):
- acy1.2.L (aminoacylase 1, gene 2 L homeolog): enables, IEA
- acy1.S (aminoacylase 1, gene 1 S homeolog): enables, IEA
- pm20d1.L (peptidase M20 domain containing 1 L homeolog): enables, IEA
